Organism: Drosophila melanogaster
Source: FlyEnrichr library GO Biological Process GeneRIF
Set type: genes linked to the term through PubMed papers that mention both

Genes (9):
AANATL2, ACC, Acsl, bgm, hll, Mtpalpha, Mtpbeta, slo, wat

Gene list: long-chain fatty acid metabolic process (GO:0001676)
